Pygathrix nemaeus: curated Gene Ontology annotations
Source: UniProt-GOA
Evidence codes: ISS sequence or structural similarity

P-body (cellular component, GO:0000932)
- TRIM5 (Tripartite motif-containing protein 5): located in, ISS

cytoplasm (cellular component, GO:0005737)
- TRIM5: located in, ISS

cytoplasmic ribonucleoprotein granule (cellular component, GO:0036464)
- TRIM5: located in, ISS

external side of plasma membrane (cellular component, GO:0009897)
- CCR5 (C-C chemokine receptor type 5): located in, ISS

nucleus (cellular component, GO:0005634)
- TRIM5: located in, ISS

plasma membrane (cellular component, GO:0005886)
- CCR5: located in, ISS

activation of innate immune response (biological process, GO:0002218)
- TRIM5: involved in, ISS

positive regulation of MAPK cascade (biological process, GO:0043410)
- TRIM5: involved in, ISS

positive regulation of canonical NF-kappaB signal transduction (biological process, GO:0043123)
- TRIM5: involved in, ISS

protein K63-linked ubiquitination (biological process, GO:0070534)
- TRIM5: involved in, ISS

regulation of lipopolysaccharide-mediated signaling pathway (biological process, GO:0031664)
- TRIM5: involved in, ISS

C-C chemokine receptor activity (molecular function, GO:0016493)
- CCR5: enables, ISS

pattern recognition receptor activity (molecular function, GO:0038187)
- TRIM5: enables, ISS

ubiquitin-protein transferase activity (molecular function, GO:0004842)
- TRIM5: enables, ISS
